# antimicrobial gene expression variant WBPhenotype:0001800

Organism: Caenorhabditis elegans
Source: WormEnrichr library Phenotypes WormBase 2018
Set type: genes associated with a phenotype

Genes (12):
gpa-12, vab-10, tbc-1, nipi-3, acy-1, tub-2, snf-12, vhp-1, dapk-1, egl-8, tpa-1, dcar-1
